Organism: Homo sapiens
Source: Harmonizome dataset GWASdb SNP-Phenotype Associations
Set type: phenotype
Association: gene-phenotype associations by manual GWAS curation
Measurement: genetic association by data aggregation from genome-wide association and other genetic association studies

Genes (44):
SH2B3, IL33R, WDR36, PCNX2, TNXB, SOCS6, NFATC1, SNTG2, STYK1, ULK4, TTC7A, CARINH, SYN3, SMARCA4, GRIN2A, PTPRD, SCHIP1, TTC27, SORCS2, PDE9A, GLIS3, RBFOX1, ROBO2, DNMT3B, FOXP1,
PDE11A, PHACTR2, DAB1, DOCK2, MTHFD1, CDH11, MPPED2, ERC2, CARM1, C19orf38, ABCA1, HLA-F-AS1, CDH2, SGCZ, RBM18, ANLN, FAM149A, UBASH3A, MEIS2

Gene list: abnormality of eosinophils
An eosinophil abnormality. (Human Phenotype Ontology, HP_0001879)
Link: http://jjwanglab.org/gwasdb/gwasdb2/gwasdb2/go_trait/HP:0001879
